UCM707
Homo sapiens, Probes & Drugs

Targets (11):
- CNR1 (cannabinoid receptor 1): biochemical pActivity 5.33
- RECQL (RecQ like helicase): biochemical pActivity 4.95
- FAAH (fatty acid amide hydrolase): biochemical pActivity 4.52; cellular pActivity 5.14
- FFP: biochemical pActivity 4.65
- TDP1 (tyrosyl-DNA phosphodiesterase 1): biochemical pActivity 4.15
- CNR2 (cannabinoid receptor 2): cellular pActivity 7.17
- ALDH1A1 (aldehyde dehydrogenase 1 family member A1): biochemical pActivity 4.75
- MAPT (microtubule associated protein tau): biochemical pActivity 4.6
- KMT2A (lysine methyltransferase 2A): biochemical pActivity 4.65
- MEN1 (menin 1): biochemical pActivity 4.65
- BLM (BLM RecQ like helicase): biochemical pActivity 4.5
